midgut loop
Mus musculus, Alliance of Genome Resources curated wild-type expression

Identifier: EMAPA:17036
Parent terms: part of midgut
Child terms with annotated genes: midgut loop mesenchyme (2); midgut loop epithelium (4); midgut loop mesentery (13); midgut loop lumen (10); midgut loop mucosa (4)
Aspect: anatomical structure

Genes expressed here (68):
- Abhd17c (abhydrolase domain containing 17C): (TS23, RNA in situ) PMID:21267068
- Afap1l2 (actin filament associated protein 1-like 2): (TS23, RNA in situ) PMID:21267068
- Alk (anaplastic lymphoma kinase): (TS22, RNA in situ) PMID:16458083
- Ambp (alpha 1 microglobulin/bikunin precursor): (TS23, RNA in situ) PMID:21267068
- Anpep (alanyl aminopeptidase, membrane): (TS23, RNA in situ) PMID:21267068
- Anxa11 (annexin A11): (TS23, RNA in situ) PMID:21267068
- Anxa13 (annexin A13): (TS23, RNA in situ) PMID:21267068
- AU040320 (expressed sequence AU040320): (TS23, RNA in situ) PMID:21267068
- BC002059 (cDNA sequence BC002059): (TS23, RNA in situ) PMID:21267068
- Bub1 (BUB1, mitotic checkpoint serine/threonine kinase): (TS23, RNA in situ) PMID:21267068
- C4bp (complement component 4 binding protein): (TS23, RNA in situ) PMID:21267068
- Cdcp1 (CUB domain containing protein 1): (TS23, RNA in situ) PMID:21267068
- Cdx2 (caudal type homeobox 2): (TS19, immunohistochemistry) PMID:19100728
- Chst12 (carbohydrate sulfotransferase 12): (TS23, RNA in situ) PMID:21267068
- Chst15 (carbohydrate sulfotransferase 15): (TS23, RNA in situ) PMID:21267068
- Dsc2 (desmocollin 2): (TS23, RNA in situ) PMID:21267068
- Dtx3l (deltex 3-like, E3 ubiquitin ligase): (TS20, RNA in situ) PMID:18069692; (TS22, RNA in situ) PMID:18069692
- Ednrb (endothelin receptor type B): (TS21, RNA in situ) PMID:12574515; (TS23, RNA in situ) PMID:21267068
- Epb41l1 (erythrocyte membrane protein band 4.1 like 1): (TS23, RNA in situ) PMID:21267068
- Faah (fatty acid amide hydrolase): (TS23, RNA in situ) PMID:21267068
- Fst (follistatin): (TS23, RNA in situ) PMID:21267068
- Gde1 (glycerophosphodiester phosphodiesterase 1): (TS23, RNA in situ) PMID:21267068
- Get1 (guided entry of tail-anchored proteins factor 1): (TS23, RNA in situ) PMID:21267068
- Gipc2 (GIPC PDZ domain containing family, member 2): (TS23, RNA in situ) PMID:21267068
- Grhl2 (grainyhead like transcription factor 2): (TS23, RNA in situ) PMID:21267068
- Gria4 (glutamate receptor, ionotropic, AMPA4 (alpha 4)): (TS23, RNA in situ) PMID:21267068
- H2-T10 (histocompatibility 2, T region locus 10): (TS23, RNA in situ) PMID:21267068
- H2-T22 (histocompatibility 2, T region locus 22): (TS23, RNA in situ) PMID:21267068
- Hps4 (HPS4, biogenesis of lysosomal organelles complex 3 subunit 2): (TS23, RNA in situ) PMID:21267068
- Lsr (lipolysis stimulated lipoprotein receptor): (TS23, RNA in situ) PMID:21267068
- Mboat1 (membrane bound O-acyltransferase domain containing 1): (TS23, RNA in situ) PMID:21267068
- Melk (maternal embryonic leucine zipper kinase): (TS23, RNA in situ) PMID:21267068
- Misp (mitotic spindle positioning): (TS23, RNA in situ) PMID:21267068
- Myo19 (myosin XIX): (TS23, RNA in situ) PMID:21267068
- Nefl (neurofilament, light polypeptide): (TS23, RNA in situ) PMID:21267068
- Neu1 (neuraminidase 1): (TS23, RNA in situ) PMID:21267068
- Ogn (osteoglycin): (TS23, RNA in situ) PMID:21267068
- Pamr1 (peptidase domain containing associated with muscle regeneration 1): (TS23, RNA in situ) PMID:21267068
- Parp1 (poly (ADP-ribose) polymerase family, member 1): (TS20, RNA in situ) PMID:18069692
- Parp9 (poly (ADP-ribose) polymerase family, member 9): (TS22, RNA in situ) PMID:18069692; (TS20, RNA in situ) PMID:18069692
- Pdgfc (platelet-derived growth factor, C polypeptide): (TS23, RNA in situ) PMID:21267068
- Pfkl (phosphofructokinase, liver, B-type): (TS23, RNA in situ) PMID:21267068
- Phyh (phytanoyl-CoA hydroxylase): (TS23, RNA in situ) PMID:21267068
- Pip4k2a (phosphatidylinositol-5-phosphate 4-kinase, type II, alpha): (TS23, RNA in situ) PMID:21267068
- Popdc2 (popeye domain containing 2): (TS21, knock-in reporter) PMID:18189275
- Pou3f3 (POU domain, class 3, transcription factor 3): (TS23, RNA in situ) PMID:21267068
- Prkcd (protein kinase C, delta): (TS21, immunohistochemistry) PMID:23305608
- Rab3ip (RAB3A interacting protein): (TS23, RNA in situ) PMID:21267068
- Rbm47 (RNA binding motif protein 47): (TS23, RNA in situ) PMID:21267068
- Ret (ret proto-oncogene): (TS21, RNA in situ) PMID:12574515
- Ripk4 (receptor-interacting serine-threonine kinase 4): (TS23, RNA in situ) PMID:21267068
- Sema4g (sema domain, immunoglobulin domain (Ig), transmembrane domain (TM) and short cytoplasmic domain, (semaphorin) 4G): (TS23, RNA in situ) PMID:21267068
- Serpinb1b (serine (or cysteine) peptidase inhibitor, clade B, member 1b): (TS23, RNA in situ) PMID:21267068
- Slc16a1 (solute carrier family 16 (monocarboxylic acid transporters), member 1): (TS23, RNA in situ) PMID:21267068
- Slc1a5 (solute carrier family 1 (neutral amino acid transporter), member 5): (TS23, RNA in situ) PMID:21267068
- Slc25a1 (solute carrier family 25 (mitochondrial carrier, citrate transporter), member 1): (TS23, RNA in situ) PMID:21267068
- Snai2 (snail family zinc finger 2): (TS23, RNA in situ) PMID:21267068
- Soat1 (sterol O-acyltransferase 1): (TS23, RNA in situ) PMID:21267068
- Spred2 (sprouty-related EVH1 domain containing 2): (TS21, knock-in reporter) PMID:20882678
- Stxbp2 (syntaxin binding protein 2): (TS23, RNA in situ) PMID:21267068
- Tes (testin LIM domain protein): (TS23, RNA in situ) PMID:21267068
- Thbd (thrombomodulin): (TS23, RNA in situ) PMID:21267068
- Tspan1 (tetraspanin 1): (TS23, RNA in situ) PMID:21267068
- Tspan9 (tetraspanin 9): (TS23, RNA in situ) PMID:21267068
- Wnk4 (WNK lysine deficient protein kinase 4): (TS23, RNA in situ) PMID:21267068
- Wnt5a (WNT family member 5A): (TS17, RNA in situ) PMID:19100728
- Zbtb16 (zinc finger and BTB domain containing 16): (TS20, RNA in situ) PMID:7623123
- Zfp536 (zinc finger protein 536): (TS23, RNA in situ) PMID:21267068

Further genes annotated to more specific terms (27):
- Kin (Kin17 DNA and RNA binding protein)
- Serpina1e (serine (or cysteine) peptidase inhibitor, clade A, member 1E)
- Bex1 (brain expressed X-linked 1)
- Prmt1 (protein arginine N-methyltransferase 1)
- Serpina1b (serine (or cysteine) preptidase inhibitor, clade A, member 1B)
- Tbx18 (T-box18)
- Kit (Kit proto-oncogene receptor tyrosine kinase)
- Wnt3a (WNT family member 3A)
- Isl1 (ISL1 transcription factor, LIM/homeodomain)
- Pitx2 (paired-like homeodomain transcription factor 2)
- Barx1 (BarH-like homeobox 1)
- Wt1 (WT1 transcription factor)
- Syt1 (synaptotagmin I)
- Muc16 (mucin 16)
- Nkx3-2 (NK3 homeobox 2)
- Liph (lipase H)
- Rarb (retinoic acid receptor, beta)
- Prdm1 (PR domain containing 1, with ZNF domain)
- Cd34 (CD34 antigen)
- Dctpp1 (dCTP pyrophosphatase 1)
- Serpina1c (serine (or cysteine) peptidase inhibitor, clade A, member 1C)
- Adam12 (ADAM metallopeptidase domain 12)
- Mthfd1 (methylenetetrahydrofolate dehydrogenase (NADP+ dependent), methenyltetrahydrofolate cyclohydrolase, formyltetrahydrofolate synthase)
- Podn (podocan)
- Dact1 (dishevelled-binding antagonist of beta-catenin 1)
- Add3 (adducin 3)
- Itpk1 (inositol 1,3,4-triphosphate 5/6 kinase)
